Organism: Xenopus tropicalis
Source: Alliance of Genome Resources disease annotations
Evidence codes: IEA electronic annotation

Associated genes (5):
- kl (klotho): implicated via orthology, IEA based on KL (Hsa), Kl (Mmu)
- fgf23 (fibroblast growth factor 23, gene 1): implicated via orthology, IEA based on FGF23 (Hsa)
- golgb1 (golgin B1): implicated via orthology, IEA based on golgb1 (Dre)
- galnt3 (polypeptide N-acetylgalactosaminyltransferase 3): implicated via orthology, IEA based on GALNT3 (Hsa), Galnt3 (Mmu)
- fgf23.2 (fibroblast growth factor 23, gene 2): implicated via orthology, IEA based on FGF23 (Hsa)

Disease: hyperphosphatemic familial tumoral calcinosis
A calcinosis characterized by autosomal recessive inheritance of elevated blood calcium levels and calcium phosphate crystals in cutaneous and subcutaneous tissues that has material basis in mutation in the GALNT3 gene, the FGF23 gene, or the KL gene.
Identifier: DOID:0111063
Synonyms: cortical hyperostosis with hyperphosphatemia; familial hyperphosphatemic tumoral calcinosis/hyperphosphatemic hyperostosis syndrome; familial Teutschlaender disease; HFTC; HHS; hypercalcemic tumoral calcinosis
Parent terms: is a hyperphosphatemia; is a autosomal recessive disease; is a calcinosis; is a inherited metabolic disorder
